salivary gland development (GO:0007431)
Drosophila melanogaster, FlyEnrichr library GO Biological Process GeneRIF Predicted zscore

Set type: genes predicted for the term from their co-expression with genes already linked to it

Genes (32):
- Src42A (Src oncogene at 42A)
- shg (shotgun)
- Akap200 (A kinase anchor protein 200)
- nkd (naked cuticle)
- Lam (Lamin)
- Acn (Acinus)
- Trl (Trithorax-like)
- tsh (teashirt)
- trn (tartan)
- jub (Ajuba LIM protein)
- sd (scalloped)
- br (broad)
- drl (derailed)
- fj (four-jointed)
- fs(1)h (female sterile (1) homeotic)
- Pabp2 (Pabp2)
- Vang (Van Gogh)
- ec (echinus)
- XNP (XNP)
- pod1 (pod1 coronin)
- Wnt5 (Wnt oncogene analog 5)
- Psi (P-element somatic inhibitor)
- ogre (optic ganglion reduced)
- ft (fat)
- grh (grainy head)
- CtBP (C-terminal Binding Protein)
- robo2 (roundabout 2)
- cg (combgap)
- ihog (interference hedgehog)
- Tollo (tollo)
- aop (anterior open)
- pzg (putzig)
